# inner dynein arm

Organism: Caenorhabditis elegans
Source: Gene Ontology annotations
Aspect: cellular component
Evidence codes: IBA biological aspect of ancestor

Inner arm structure present on the outer doublet microtubules of ciliary and flagellar axonemes. The structure of inner dynein arms is complex and may vary within the axoneme. Inner dynein arms are heteromeric, comprising 8 different heavy chains and various subunits. Inner and outer dynein arms have different functions in the generation of microtubule-based motility.

Genes annotated directly (1):
- dhc-3 (Dynein Heavy Chain): part of, IBA

Identifier: GO:0036156
Synonyms: inner dynein arm complex
Parent terms: is a axonemal dynein complex
